# GTP 3',8'-cyclase activity

Organism: Caenorhabditis elegans
Source: Gene Ontology annotations
Aspect: molecular function
Evidence codes: IBA biological aspect of ancestor; IEA electronic annotation; ISS sequence or structural similarity

Catalysis of the reaction: GTP=(8S)-3',8-cyclo-7,8-dihydroguanosine 5'-triphosphate.

Genes annotated directly (2):
- F49H6.5 (GTP 3',8-cyclase): enables, IEA; IBA
- moc-5 (GTP 3',8-cyclase): enables, IEA; ISS; IBA

Identifier: GO:0061798
Parent terms: is a carbon-carbon lyase activity
